Organism: Homo sapiens
Source: Harmonizome dataset GO Biological Process Annotations 2015
Set type: biological process

Genes (14):
- ARSB (arylsulfatase B)
- BCAN (brevican)
- BGN (biglycan)
- CSPG4 (chondroitin sulfate proteoglycan 4)
- CSPG5 (chondroitin sulfate proteoglycan 5)
- DCN (decorin)
- HEXA (hexosaminidase subunit alpha)
- HEXB (hexosaminidase subunit beta)
- HYAL1 (hyaluronidase 1)
- HYAL4 (hyaluronidase 4)
- IDS (iduronate 2-sulfatase)
- IDUA (alpha-L-iduronidase)
- NCAN (neurocan)
- VCAN (versican)

Gene set: chondroitin sulfate catabolic process
The chemical reactions and pathways resulting in the breakdown of chondroitin sulfate, any member of a group of 10-60 kDa glycosaminoglycans, widely distributed in cartilage and other mammalian connective tissues, the repeat units of which consist of beta-(1,4)-linked D-glucuronyl beta-(1,3)-N-acetyl-D-galactosamine sulfate. (Gene Ontology, GO_0030207)
Link: http://amigo.geneontology.org/amigo/term/GO:0030207
